# PRDM2 (PR/SET domain 2)

Organism: Homo sapiens
Source: ChEA3 tissue library, brain
Content: genes co-expressed with the factor in samples of this tissue

Co-expressed genes (300):
PPFIA2 KCNB1 CACNG8 PCLO NTRK3 CYP46A1 KALRN ERICH3 ADD2 SHANK2 KIAA1328 GRIA3 DLGAP2 RBFOX1 MYT1L HECW1 UNC80 ANK3 PLCB1 DOCK3 UNC13A FAM228B ADAMTSL3 NRXN1 DLGAP1
ERC2 CNNM1 RPAP2 ASTN2 LRFN5 AP3B2 MAGI2 CACNA1C FAM241A CES4A CCDC88A CACNA1B ARHGAP32 TESPA1 SYTL2 FAM153B SLC4A10 BLOC1S6 FBXO15 SYT1 SCN8A NBEA CCDC144A MEF2C GRIK2
NEGR1 GCC2 FLRT2 FRK KIF3A SGIP1 FAM153A AAK1 PPP2R2B AHI1 C11orf87 RGS7 CFLAR SCN3B KCNMA1 KPNA5 KSR2 CHD5 PRKCB KCNV1 NPIPB5 NOPCHAP1 ANKRD24 SLC30A3 SULT1B1
ATP2B2 PDE4DIP SMARCA2 AKT3 CCDC144BP NFAT5 GABRA2 ST8SIA5 TSPOAP1 PNISR GPRASP1 ADAM32 CRACDL KCNQ3 ANKRD36 GRIA2 R3HDM2 CACNB4 PDE1A CELF2 SRRM4 ANKS1B XAF1 IPCEF1 FMN1
UNC79 BTBD8 HRH2 JAKMIP1 SHISA9 ANKRD36C MIPOL1 SZT2 CLIP1 ATP9B CAMK1D KCNQ5 HTR2A SOD2 RIMBP2 KCNC2 C4orf50 KCNT1 BSN AP000769.1 ARHGAP21 ATP2B3 KCNH1 KIAA1549L SCN2A
GRM5 GABRG2 PDE2A R3HDM1 C1orf115 ATP8A2 NEUROD6 CACNA1E SPTBN4 CYP3A5 TBC1D8B HCN1 CSMD1 CCSAP EPHB6 ZNF471 SLITRK1 ATCAY SYT7 CAMSAP2 CDKL5 TSPYL2 MRTFB SVOP ADGRB3
NEDD4 GRIN2A FSIP2 CIT NPM2 CREG2 PDZD2 PEX5L TTLL7 SMG1 MTUS2 MCF2L2 SULT4A1 ANKRD36B NRG3 ODF2L ZNF365 TAOK3 HYDIN2 CBLN2 VIPR1 RAPGEF2 FBXW7 CNKSR2 STXBP5L
NTM RP11-536C10.3 TBR1 BRINP2 NMNAT2 MAP1A ZEB2 KCNA2 ARHGAP26 OLFM1 CABP1 HERC1 CYRIA RYR2 GABRB2 SHISA7 MYO5A CHRM3 TRANK1 KCNS2 MPPED1 STXBP5 FRRS1L SLC24A2 CACNA1I
SEC14L5 PRKCE NOL4 SYCE1 HECTD4 RASGRF1 CELF5 TMEM45A HIVEP2 RNF112 PPP2R2C LRRC7 BDP1 DLG2 SHTN1 KMT2E PTPN5 TCEAL5 ANKRD12 ASH1L DENND3 CACNG3 ZNF37A CPEB3 HLF
DPY19L2P1 CCSER1 KYNU CACNA1A JAKMIP3 ATG2B FMN2 KRT222 PAK1 SGSM1 CELF4 CDK5R1 RGPD6 RP3-403A15.5 TCEAL2 CEP126 NFASC PNMA3 CHN1 SYT5 DGKE SOHLH1 GPR61 ARFGEF3 DPP6
KCTD16 TRIM9 CYP4X1 ARHGEF7 SH3GL3 DLGAP3 PEAK1 SYNE1 HLA-DQA1 RPH3A MYRIP NGEF ITSN2 FRY TCEAL6 DRC11 PPP1R12B TMEM212 CAMKV ABCA9 GRM7 PITPNM3 RP11-556G22.1 CCK CCPG1
SYN2 AJAP1 HSPA12A NIPAL2 KCNH3 ATP6V0A1 ASTN1 OPTN SNX32 RAB11FIP4 NUDT3 WDPCP MADD CREBRF AK5 GABRA1 RTN4 ZSCAN30 REPS2 PI4KA N4BP2L1 KIF1B VSNL1 DOK6 PHF24
